GO term: extracellular matrix structural constituent conferring tensile strength
Species: Caenorhabditis elegans
Database: Gene Ontology annotations
Description: A constituent of the extracellular matrix that enables the matrix to resist longitudinal stress.
Identifier: GO:0030020
Parent terms: is a extracellular matrix structural constituent
Aspect: molecular function
Evidence codes: IBA biological aspect of ancestor; IMP mutant phenotype

Genes annotated directly (1):
- let-2 (Collagen alpha-2(IV) chain): enables, IMP PMID:7691828; IBA

Genes annotated directly: enables, IBA (5):
cle-1, col-115, col-135, col-99, emb-9
